# establishment of protein localization to extracellular region

Organism: Mus musculus
Source: Gene Ontology annotations
Aspect: biological process
Evidence codes: IDA direct assay; IEA electronic annotation; ISO sequence orthology

The directed movement of a protein to a specific location within the extracellular region.

Genes annotated directly (2):
- Ltbp1 (latent transforming growth factor beta binding protein 1): involved in, IEA; ISO
- Lrrc32 (leucine rich repeat containing 32): involved in, IDA (has input UniProtKB:P17125) PMID:28912269; IEA; ISO

Further genes annotated to more specific terms (143):
- Lmf1 (lipase maturation factor 1)
- Clstn3 (calsyntenin 3)
- Nlrp3 (NLR family, pyrin domain containing 3)
- Myo5a (myosin VA)
- Crlf1 (cytokine receptor-like factor 1)
- Wls (wntless WNT ligand secretion mediator)
- Fam3a (FAM3 metabolism regulating signaling molecule A)
- Uggt1 (UDP-glucose glycoprotein glucosyltransferase 1)
- Smad2 (SMAD family member 2)
- Gpld1 (glycosylphosphatidylinositol specific phospholipase D1)
- Rims2 (regulating synaptic membrane exocytosis 2)
- Tvp23b (trans-golgi network vesicle protein 23B)
- Lyst (lysosomal trafficking regulator)
- Cplx3 (complexin 3)
- Stx1a (syntaxin 1A (brain))
- Cd2ap (CD2-associated protein)
- Gnptab (N-acetylglucosamine-1-phosphate transferase, alpha and beta subunits)
- Nagpa (N-acetylglucosamine-1-phosphodiester alpha-N-acetylglucosaminidase)
- Rcn3 (reticulocalbin 3, EF-hand calcium binding domain)
- Gpr119 (G-protein coupled receptor 119)
- Tango2 (transport and golgi organization 2)
- Prkaca (protein kinase, cAMP dependent, catalytic, alpha)
- Slc4a8 (solute carrier family 4 (anion exchanger), member 8)
- Plek (pleckstrin)
- Slc30a8 (solute carrier family 30 (zinc transporter), member 8)
- Golph3 (golgi phosphoprotein 3)
- Ptprn (protein tyrosine phosphatase receptor type N)
- Cckar (cholecystokinin A receptor)
- Mia3 (MIA SH3 domain ER export factor 3)
- Svbp (small vasohibin binding protein)
- Tmem167 (transmembrane protein 167)
- Afm (afamin)
- Syt7 (synaptotagmin VII)
- Cavin1 (caveolae associated 1)
- Cpe (carboxypeptidase E)
- Tacr2 (tachykinin receptor 2)
- Sncg (synuclein, gamma)
- Rab27a (RAB27A, member RAS oncogene family)
- Htt (huntingtin)
- Gsdmd (gasdermin D)
- Comp (cartilage oligomeric matrix protein)
- Olfm2 (olfactomedin 2)
- Cplx1 (complexin 1)
- Ednrb (endothelin receptor type B)
- Ccdc186 (coiled-coil domain containing 186)
- Hmga1 (high mobility group AT-hook 1)
- Pclo (piccolo (presynaptic cytomatrix protein))
- Abca1 (ATP-binding cassette, sub-family A member 1)
- Rab11fip5 (RAB11 family interacting protein 5 (class I))
- Hps6 (HPS6, biogenesis of lysosomal organelles complex 2 subunit 3)
- Snx19 (sorting nexin 19)
- Comt (catechol-O-methyltransferase)
- Snord33 (small nucleolar RNA, C/D box 33)
- Casp1 (caspase 1)
- Tmem258 (transmembrane protein 258)
- Nek7 (NIMA (never in mitosis gene a)-related expressed kinase 7)
- Adcyap1 (adenylate cyclase activating polypeptide 1)
- Negr1 (neuronal growth regulator 1)
- Mc4r (melanocortin 4 receptor)
- Ptprn2 (protein tyrosine phosphatase receptor type N polypeptide 2)
- Hps1 (HPS1, biogenesis of lysosomal organelles complex 3 subunit 1)
- Pafah1b1 (platelet-activating factor acetylhydrolase, isoform 1b, subunit 1)
- Ffar1 (free fatty acid receptor 1)
- Rab11b (RAB11B, member RAS oncogene family)
- Acvr2b (activin receptor IIB)
- Sucnr1 (succinate receptor 1)
- M6pr (mannose-6-phosphate receptor, cation dependent)
- Snord32a (small nucleolar RNA, C/D box 32A)
- Caps2 (calcyphosphine 2)
- Gdpd2 (glycerophosphodiester phosphodiesterase domain containing 2)
- Snap25 (synaptosomal-associated protein 25)
- Agtr1a (angiotensin II receptor, type 1a)
- Filip1l (filamin A interacting protein 1-like)
- Cbln4 (cerebellin 4 precursor protein)
- Mia2 (MIA SH3 domain ER export factor 2)
- Jagn1 (jagunal vesicle mediated transporter 1)
- C1qtnf5 (C1q and tumor necrosis factor related protein 5)
- Bloc1s3 (biogenesis of lysosomal organelles complex-1, subunit 3)
- Vip (vasoactive intestinal polypeptide)
- Ap1b1 (adaptor protein complex AP-1, beta 1 subunit)
- Bloc1s6 (biogenesis of lysosomal organelles complex-1, subunit 6, pallidin)
- B3glct (beta-3-glucosyltransferase)
- Mafa (MAF bZIP transcription factor A)
- Hnf1b (HNF1 homeobox B)
- Glp1r (glucagon-like peptide 1 receptor)
- Fshb (follicle stimulating hormone beta)
- Syt13 (synaptotagmin XIII)
- Cyb5r4 (cytochrome b5 reductase 4)
- Dgat1 (diacylglycerol O-acyltransferase 1)
- Lep (leptin)
- Slc18a2 (solute carrier family 18 (vesicular monoamine), member 2)
- Rapgef4 (Rap guanine nucleotide exchange factor (GEF) 4)
- Steap3 (STEAP family member 3)
- Rab11fip2 (RAB11 family interacting protein 2 (class I))
- Kcnj8 (potassium inwardly-rectifying channel, subfamily J, member 8)
- Mttp (microsomal triglyceride transfer protein)
- Erp29 (endoplasmic reticulum protein 29)
- Akap5 (A kinase anchor protein 5)
- Nlrp6 (NLR family, pyrin domain containing 6)
- Syt4 (synaptotagmin IV)
- Prf1 (perforin 1 (pore forming protein))
- Ildr2 (immunoglobulin-like domain containing receptor 2)
- Snord35a (small nucleolar RNA, C/D box 35A)
- Psap (prosaposin)
- Mon1a (MON1 homolog A, secretory traffciking associated)
- Selenot (selenoprotein T)
- Adig (adipogenin)
- Fam3b (FAM3 metabolism regulating signaling molecule B)
- Snord34 (small nucleolar RNA, C/D box 34)
- Il1rn (interleukin 1 receptor antagonist)
- Fkbp1b (FK506 binding protein 1b)
- Nfkbiz (nuclear factor of kappa light polypeptide gene enhancer in B cells inhibitor, zeta)
- Rbm4 (RNA binding motif protein 4)
- Snapin (SNAP-associated protein)
- Sel1l (sel-1 suppressor of lin-12-like (C. elegans))
- Ap1g1 (adaptor protein complex AP-1, gamma 1 subunit)
- Tmed2 (transmembrane p24 trafficking protein 2)
- Neurod1 (neurogenic differentiation 1)
- Ube2q1 (ubiquitin-conjugating enzyme E2Q family member 1)
- Cbln1 (cerebellin 1 precursor protein)
- Rab3a (RAB3A, member RAS oncogene family)
- Sco1 (SCO1 cytochrome c oxidase assembly protein)
- Cacna1c (calcium channel, voltage-dependent, L type, alpha 1C subunit)
- Vps13a (vacuolar protein sorting 13A)
- Anxa1 (annexin A1)
- Fabp1 (fatty acid binding protein 1, liver)
- Cga (glycoprotein hormones, alpha subunit)
- Ap1s1 (adaptor protein complex AP-1, sigma 1)
- Park7 (Parkinson disease (autosomal recessive, early onset) 7)
- Stxbp3 (syntaxin binding protein 3)
- Arfgap3 (ARF GTPase activating protein 3)
- Fgg (fibrinogen gamma chain)
- Tango6 (transport and golgi organization 6)
- Gusb (glucuronidase, beta)
- Fshr (follicle stimulating hormone receptor)
- Vgf (VGF nerve growth factor inducible)
- Raf1 (Raf1 proto-oncogene, serine/threonine kinase)
- Pikfyve (phosphoinositide kinase, FYVE type zinc finger containing)
- Porcn (porcupine O-acyltransferase)
- Hnf1a (HNF1 homeobox A)
- Ap1m2 (adaptor protein complex AP-1, mu 2 subunit)
- Pdx1 (pancreatic and duodenal homeobox 1)
- Becn1 (beclin 1, autophagy related)

Identifier: GO:0035592
Synonyms: establishment of protein localisation in extracellular region; establishment of protein localization in extracellular region
Parent terms: is a establishment of protein localization
Child terms with annotated genes: protein secretion (142); protein transport within extracellular region (1)
